Phenotype: abnormal skin coloration
Species: Mus musculus
Database: Mouse Genome Informatics, Mammalian Phenotype annotations of single-gene genotypes
Description: a variation in an expected skin color or complexion that may be due to inflammation, pigment defects or other causes
Identifier: MP:0011239
Synonyms: abnormal skin colouration
Parent terms: is a abnormal skin morphology
Child terms with annotated genes: abnormal skin pigmentation (161)

Genes whose perturbation gives this phenotype (89):
- 1700012B09Rik (RIKEN cDNA 1700012B09 gene): 1700012B09Rik<tm1.1(KOMP)Wtsi>/1700012B09Rik<tm1.1(KOMP)Wtsi>
- 9930012K11Rik (RIKEN cDNA 9930012K11 gene): 9930012K11Rik<tm2b(EUCOMM)Hmgu>/9930012K11Rik<tm2b(EUCOMM)Hmgu>
- Afg2a (AFG2 AAA ATPase homolog A): Afg2a<tm1b(KOMP)Wtsi>/Afg2a<+>
- Agap1 (ArfGAP with GTPase domain, ankyrin repeat and PH domain 1): Agap1<tm1a(EUCOMM)Wtsi>/Agap1<tm1a(EUCOMM)Wtsi>
- Anapc13 (anaphase promoting complex subunit 13): Anapc13<tm2b(EUCOMM)Wtsi>/Anapc13<+>
- Anapc15 (anaphase promoting complex C subunit 15): Anapc15<tm1.1(KOMP)Vlcg>/Anapc15<tm1.1(KOMP)Vlcg>
- Aph1a (aph1 homolog A, gamma secretase subunit): Aph1a<tm1b(KOMP)Mbp>/Aph1a<+>
- Ash2l (ASH2 like histone lysine methyltransferase complex subunit): Ash2l<tm1b(EUCOMM)Wtsi>/Ash2l<+>
- Atp13a3 (ATPase type 13A3): Atp13a3<em1(IMPC)J>/Atp13a3<em1(IMPC)J>
- Axin2 (axin 2): Axin2<tm1b(KOMP)Wtsi>/Axin2<+>
- Bloc1s5 (biogenesis of lysosomal organelles complex-1, subunit 5, muted): Bloc1s5<em1(IMPC)Tcp>/Bloc1s5<em1(IMPC)Tcp>
- Btbd16 (BTB domain containing 16): Btbd16<tm2b(EUCOMM)Hmgu>/Btbd16<tm2b(EUCOMM)Hmgu>
- Casp14 (caspase 14): Casp14<em1(IMPC)Ccpcz>/Casp14<em1(IMPC)Ccpcz>
- Ccnt2 (cyclin T2): Ccnt2<tm1b(EUCOMM)Wtsi>/Ccnt2<+>
- Ces1f (carboxylesterase 1F): Ces1f<tm1b(KOMP)Wtsi>/Ces1f<tm1b(KOMP)Wtsi>
- Chfr (checkpoint with forkhead and ring finger domains): Chfr<tm1a(KOMP)Wtsi>/Chfr<tm1a(KOMP)Wtsi>
- Chrna5 (cholinergic receptor, nicotinic, alpha polypeptide 5): Chrna5<em1(IMPC)H>/Chrna5<em1(IMPC)H>
- Cilp (cartilage intermediate layer protein, nucleotide pyrophosphohydrolase): Cilp<tm1b(EUCOMM)Wtsi>/Cilp<tm1b(EUCOMM)Wtsi>
- Cox5b (cytochrome c oxidase subunit 5B): Cox5b<tm2b(EUCOMM)Hmgu>/Cox5b<+>
- Cox7c (cytochrome c oxidase subunit 7C): Cox7c<tm1b(KOMP)Mbp>/Cox7c<tm1b(KOMP)Mbp>
- Dact2 (dishevelled-binding antagonist of beta-catenin 2): Dact2<tm1b(EUCOMM)Wtsi>/Dact2<tm1b(EUCOMM)Wtsi>
- Dcaf15 (DDB1 and CUL4 associated factor 15): Dcaf15<tm1a(EUCOMM)Hmgu>/Dcaf15<tm1a(EUCOMM)Hmgu>
- Ddx39a (DEAD box helicase 39a): Ddx39a<tm1b(KOMP)Wtsi>/Ddx39a<+>
- Dnah1 (dynein, axonemal, heavy chain 1): Dnah1<tm1b(EUCOMM)Hmgu>/Dnah1<tm1b(EUCOMM)Hmgu>
- Eif4enif1 (eukaryotic translation initiation factor 4E nuclear import factor 1): Eif4enif1<em1(IMPC)Tcp>/Eif4enif1<em1(IMPC)Tcp>
- Enpp1 (ectonucleotide pyrophosphatase/phosphodiesterase 1): Enpp1<em1(IMPC)Ccpcz>/Enpp1<em1(IMPC)Ccpcz>
- Flywch1 (FLYWCH-type zinc finger 1): Flywch1<tm1b(EUCOMM)Hmgu>/Flywch1<+>
- Fmnl3 (formin-like 3): Fmnl3<tm1b(KOMP)Wtsi>/Fmnl3<+>
- Foxj3 (forkhead box J3): Foxj3<tm1b(EUCOMM)Wtsi>/Foxj3<+>
- Frmd4b (FERM domain containing 4B): Frmd4b<tm1b(EUCOMM)Wtsi>/Frmd4b<tm1b(EUCOMM)Wtsi>
- Gdpd5 (glycerophosphodiester phosphodiesterase domain containing 5): Gdpd5<tm1b(EUCOMM)Hmgu>/Gdpd5<tm1b(EUCOMM)Hmgu>
- Gjb3 (gap junction protein, beta 3): Gjb3<tm1.1(KOMP)Vlcg>/Gjb3<tm1.1(KOMP)Vlcg>
- Gpr173 (G-protein coupled receptor 173): Gpr173<em1(IMPC)Bay>/Gpr173<em1(IMPC)Bay>
- Gpr25 (G protein-coupled receptor 25): Gpr25<em1(IMPC)Bay>/Gpr25<em1(IMPC)Bay>
- Gstm4 (glutathione S-transferase, mu 4): Gstm4<tm2b(EUCOMM)Hmgu>/Gstm4<tm2b(EUCOMM)Hmgu>
- Gys1 (glycogen synthase 1, muscle): Gys1<em1(IMPC)Bay>/Gys1<em1(IMPC)Bay>
- Hibadh (3-hydroxyisobutyrate dehydrogenase): Hibadh<tm1b(EUCOMM)Wtsi>/Hibadh<tm1b(EUCOMM)Wtsi>
- Igfbp7 (insulin-like growth factor binding protein 7): Igfbp7<tm1b(EUCOMM)Hmgu>/Igfbp7<tm1b(EUCOMM)Hmgu>
- Il12rb1 (interleukin 12 receptor, beta 1): Il12rb1<tm1b(KOMP)Wtsi>/Il12rb1<tm1b(KOMP)Wtsi>
- Inpp5a (inositol polyphosphate-5-phosphatase A): Inpp5a<em1(IMPC)Tcp>/Inpp5a<em1(IMPC)Tcp>
- Irx6 (Iroquois homeobox 6): Irx6<tm1b(KOMP)Mbp>/Irx6<tm1b(KOMP)Mbp>
- Itgb8 (integrin beta 8): Itgb8<tm1b(KOMP)Wtsi>/Itgb8<+>
- Itsn1 (intersectin 1 (SH3 domain protein 1A)): Itsn1<em1(IMPC)H>/Itsn1<em1(IMPC)H>
- Jtb (jumping translocation breakpoint): Jtb<tm1b(EUCOMM)Hmgu>/Jtb<+>
- Kif2c (kinesin family member 2C): Kif2c<tm1.1(KOMP)Vlcg>/Kif2c<+>
- Krt26 (keratin 26): Krt26<em1(IMPC)Kmpc>/Krt26<em1(IMPC)Kmpc>
- Kyat1 (kynurenine aminotransferase 1): Kyat1<tm1b(KOMP)Wtsi>/Kyat1<+>
- Lamtor5 (late endosomal/lysosomal adaptor, MAPK and MTOR activator 5): Lamtor5<tm1b(EUCOMM)Hmgu>/Lamtor5<+>
- Ldlrad1 (low density lipoprotein receptor class A domain containing 1): Ldlrad1<tm1b(KOMP)Wtsi>/Ldlrad1<tm1b(KOMP)Wtsi>
- Lrrc51 (leucine rich repeat containing 51): Lrrc51<tm1b(EUCOMM)Hmgu>/Lrrc51<tm1b(EUCOMM)Hmgu>
- Lrrfip1 (leucine rich repeat (in FLII) interacting protein 1): Lrrfip1<tm1.1(KOMP)Wtsi>/Lrrfip1<+>
- Mgrn1 (mahogunin, ring finger 1): Mgrn1<em1(IMPC)Tcp>/Mgrn1<em1(IMPC)Tcp>
- Mir100 (microRNA 100): Mir100<em1(IMPC)Kmpc>/Mir100<em1(IMPC)Kmpc>
- Mmp11 (matrix metallopeptidase 11): Mmp11<tm1b(EUCOMM)Hmgu>/Mmp11<tm1b(EUCOMM)Hmgu>
- Mmp15 (matrix metallopeptidase 15): Mmp15<tm1b(KOMP)Wtsi>/Mmp15<tm1b(KOMP)Wtsi>
- Mogs (mannosyl-oligosaccharide glucosidase): Mogs<tm1.1(KOMP)Vlcg>/Mogs<+>
- Msmb (beta-microseminoprotein): Msmb<tm1b(EUCOMM)Hmgu>/Msmb<tm1b(EUCOMM)Hmgu>
- Myh10 (myosin, heavy polypeptide 10, non-muscle): Myh10<em1(IMPC)J>/Myh10<em1(IMPC)J>
- Nanos2 (nanos C2HC-type zinc finger 2): Nanos2<em1(IMPC)Bay>/Nanos2<em1(IMPC)Bay>
- Ndufs7 (NADH:ubiquinone oxidoreductase core subunit S7): Ndufs7<tm1b(EUCOMM)Hmgu>/Ndufs7<+>
- Nek10 (NIMA (never in mitosis gene a)- related kinase 10): Nek10<tm1b(KOMP)Wtsi>/Nek10<tm1b(KOMP)Wtsi>
- Pak6 (p21 (RAC1) activated kinase 6): Pak6<em1(IMPC)Bay>/Pak6<em1(IMPC)Bay>
- Pfdn5 (prefoldin 5): Pfdn5<tm1b(EUCOMM)Wtsi>/Pfdn5<tm1b(EUCOMM)Wtsi>
- Ppara (peroxisome proliferator activated receptor alpha): Ppara<tm1b(EUCOMM)Wtsi>/Ppara<tm1b(EUCOMM)Wtsi>
- Psca (prostate stem cell antigen): Psca<tm1b(EUCOMM)Hmgu>/Psca<tm1b(EUCOMM)Hmgu>
- Qsox1 (quiescin Q6 sulfhydryl oxidase 1): Qsox1<em1(IMPC)Kmpc>/Qsox1<em1(IMPC)Kmpc>
- Rplp1 (ribosomal protein lateral stalk subunit P1): Rplp1<tm1.1Melt>/Rplp1<tm1.2Melt> PMID:24959908
- Rps19bp1 (ribosomal protein S19 binding protein 1): Rps19bp1<tm1.1(KOMP)Wtsi>/Rps19bp1<+>
- S1pr3 (sphingosine-1-phosphate receptor 3): S1pr3<tm1b(EUCOMM)Wtsi>/S1pr3<tm1b(EUCOMM)Wtsi>
- Sbk1 (SH3-binding kinase 1): Sbk1<tm1b(EUCOMM)Wtsi>/Sbk1<+>
- Smarcb1 (SWI/SNF related BAF chromatin remodeling complex subunit B1): Smarcb1<tm1b(EUCOMM)Hmgu>/Smarcb1<+>
- Spata31d1c (spermatogenesis associated 31 subfamily D, member 1C): Spata31d1c<tm2b(EUCOMM)Hmgu>/Spata31d1c<tm2b(EUCOMM)Hmgu>
- Spred1 (sprouty protein with EVH-1 domain 1, related sequence): Spred1<em1(IMPC)Ccpcz>/Spred1<em1(IMPC)Ccpcz>
- Susd1 (sushi domain containing 1): Susd1<em1(IMPC)H>/Susd1<em1(IMPC)H>
- Svep1 (sushi, von Willebrand factor type A, EGF and pentraxin domain containing 1): Svep1<tm1b(EUCOMM)Hmgu>/Svep1<tm1b(EUCOMM)Hmgu> PMID:27892606
- Tarbp1 (TAR RNA binding protein 1): Tarbp1<tm1b(EUCOMM)Hmgu>/Tarbp1<tm1b(EUCOMM)Hmgu>
- Tas2r131 (taste receptor, type 2, member 131): Tas2r131<em1(IMPC)Bay>/Tas2r131<em1(IMPC)Bay>
- Tbccd1 (TBCC domain containing 1): Tbccd1<tm1b(EUCOMM)Hmgu>/Tbccd1<tm1b(EUCOMM)Hmgu>
- Tm4sf5 (transmembrane 4 superfamily member 5): Tm4sf5<em1(IMPC)Kmpc>/Tm4sf5<em1(IMPC)Kmpc>
- Tmem163 (transmembrane protein 163): Tmem163<em1(IMPC)Kmpc>/Tmem163<em1(IMPC)Kmpc>
- Trib1 (tribbles pseudokinase 1): Trib1<tm1b(KOMP)Wtsi>/Trib1<+>
- Ubxn7 (UBX domain protein 7): Ubxn7<tm1b(EUCOMM)Wtsi>/Ubxn7<tm1b(EUCOMM)Wtsi>
- Wbp1l (WW domain binding protein 1 like): Wbp1l<tm2b(EUCOMM)Hmgu>/Wbp1l<tm2b(EUCOMM)Hmgu>
- Zfp148 (zinc finger protein 148): Zfp148<tm1b(EUCOMM)Hmgu>/Zfp148<+>
- Zfp395 (zinc finger protein 395): Zfp395<tm1b(EUCOMM)Wtsi>/Zfp395<tm1b(EUCOMM)Wtsi>
- Zfp609 (zinc finger protein 609): Zfp609<tm1b(EUCOMM)Hmgu>/Zfp609<+>
- Zfp831 (zinc finger protein 831): Zfp831<tm1b(KOMP)Wtsi>/Zfp831<tm1b(KOMP)Wtsi>
- Zfp91 (zinc finger protein 91): Zfp91<em1(IMPC)Tcp>/Zfp91<em1(IMPC)Tcp>
- Zscan21 (zinc finger and SCAN domain containing 21): Zscan21<tm2b(EUCOMM)Wtsi>/Zscan21<+>

Further genes annotated to more specific terms (161):
a, Acd, Adamts20, Adamts9, Aebp2, Aft, Alk, anem, Ank1, Ap3b1, Arpc1b, Ascl1, Atp7a, Bace2, Barx2, bhv4, blnt, Bloc1s3, Braf, Brca1, Bswt, Cal7, Cbl, Chrng, chtl,
Crm, crsp, Ctla4, Del(7)Tyr<c-3H>, Dfp2, dj, Dkf, Dock7, Dsg4, Dst, Ece1, Eda, Edaradd, Ednrb, Egfr, En1, Fgfr2, Foxn1, Fryl, Fscn1, gdn, ge, Gena100, Gena160, Gena172,
Gena176, Gena26, Gna11, Gnaq, Gsfwt, Gt(ROSA)26Sor, Hcfc1, Hps1, Hps4, Hps5, Hps6, Ikbkg, Kit, Kitl, Krt1, Krt2, Krt4, Krt76, Lgt, Lmna, Lyst, m2.10.5Djba, m2.8.6Djba, Mc1r, Mcoln3,
Mdm2, Mdm4, Mhdadsk6, Mhdadsk8, Mhdasco7, Mitf, Mpzl3, Mut1139, Mut1305, Mut1488, Mut1679, Mut495, Mut607, Mut640, Myo10, Myo5a, Mysm1, Nf1, Oca2, oda, Pax3, Pedc, Pfas, ples, Polh,
Ptpn6, Q, Rab27a, Rab38, Rack1, Rad50, Rag1, Recql4, Rgsc1091, Rgsc150, Rgsc1520, Rgsc183, Rgsc194, Rgsc207, Rgsc269, Rgsc320, Rgsc372, Rgsc394, Rgsc398, Rgsc444, Rgsc45, Rgsc510, Rgsc515, Rgsc525, Rgsc526,
Rgsc63, Rgsc662, Rgsc713, Rgsc715, Rgsc736, Rgsc755, Rgsc767, Rgsc803, Rgsc990, Rpl27a, Rps12, Rps19, Rps20, skc15, Skc39, Skc43, Slc24a5, Slc45a2, Snai2, Sox10, Spag9, Spta1, Tal1, Tas2, Tas6,
Tmgc21, Tpcn2, Traf6, Trp53, Ttc7, Tyr, uwl, Vangl1, Whto, wn, Zfp141
